Organism: Canis lupus familiaris
Source: Gene Ontology annotations
Aspect: biological process
Evidence codes: IBA biological aspect of ancestor; IEA electronic annotation

Genes annotated directly (1):
- SLC46A3 (solute carrier family 46 member 3): involved in, IBA; IEA

Further genes annotated to more specific terms (4):
SLC17A9, SLC30A3, SLC45A1, SLC66A1

GO term: vacuolar transmembrane transport
The process in which a solute is transported from one side of the vacuolar membrane to the other.
Identifier: GO:0034486
Synonyms: vacuolar membrane transport
Parent terms: is a transmembrane transport
Child terms with annotated genes: amino acid transmembrane export from vacuole (1); zinc ion import into lysosome (1); purine nucleotide import into lysosome (1); transmembrane transport from lysosomal lumen to cytosol (1)
